# GO0001537 n acetylgalactosamine 4 o sulfotransferase activity

Organism: Mus musculus
Source: miEAA, miRWalk GO mature

microRNAs (1):
- mmu-miR-9-5p
